Organism: Homo sapiens
Source: Probes & Drugs

Targets (4):
- OPRL1 (opioid related nociceptin receptor 1): cellular pActivity 5.78
- OPRK1 (opioid receptor kappa 1): cellular pActivity 5.74
- OPRD1 (opioid receptor delta 1): cellular pActivity 4.86
- OPRM1 (opioid receptor mu 1): cellular pActivity 5.47

Compound: PD179470
